GO term: alpha-(1,2)-fucosyltransferase activity
Species: Sus scrofa
Database: Gene Ontology annotations
Description: Catalysis of the transfer of an L-fucosyl group from GDP-beta-L-fucose to an acceptor molecule to form an alpha-(1->2) linkage.
Identifier: GO:0031127
Synonyms: alpha-(1->2)-fucosyltransferase activity; alpha-1,2-fucosyltransferase activity
Parent terms: is a fucosyltransferase activity
Child terms with annotated genes: galactoside 2-alpha-L-fucosyltransferase activity (3)
Aspect: molecular function
Evidence codes: IEA electronic annotation; ISS sequence or structural similarity

Genes annotated directly (2):
- FUT2 (fucosyltransferase 2): enables, ISS
- FUT1 (fucosyltransferase 1 (H blood group)): enables, IEA; ISS

Further genes annotated to more specific terms (1):
- FUT2B (fucosyltransferase 2B)
